Organism: Mus musculus
Source: Mouse Genome Informatics, Mammalian Phenotype annotations of single-gene genotypes

Genes whose perturbation gives this phenotype (5):
- Sgcd (sarcoglycan, delta (dystrophin-associated glycoprotein)): Sgcd<tm1Mcn>/Sgcd<tm1Mcn> PMID:23695275
- Kdm1a (lysine (K)-specific demethylase 1A): Kdm1a<tm1.1Tche>/Kdm1a<tm1.1Tche> PMID:23637775
- Dmd (dystrophin, muscular dystrophy): Dmd<mdx>/Dmd<mdx> PMID:26566673
- Ppp1r13l (protein phosphatase 1, regulatory subunit 13 like): Ppp1r13l<tm1.1Xlu>/Ppp1r13l<tm1.1Xlu> PMID:25691752
- Lmna (lamin A): Lmna<tm2Stw>/Lmna<tm2Stw> PMID:12748643; Lmna<tm3Stw>/Lmna<tm3Stw> PMID:15972724; Lmna<tm2.1Gbon>/Lmna<+> PMID:23575224

Phenotype: cardiac muscle degeneration
pathological deterioration of cardiac muscle tissue, often accompanied by loss of function
Identifier: MP:0009416
Parent terms: is a muscle degeneration; is a abnormal cardiac muscle tissue morphology
